Organism: Homo sapiens
Source: ChEA3 tissue library, pancreas
Content: genes co-expressed with the factor in samples of this tissue

Co-expressed genes (300):
CIC, FBRS, AHDC1, ZNF213, TESK1, RUSC2, MEF2D, SETD1A, IRF2BP1, ZNF598, PLEKHM2, VASN, NAA60, ZNF358, ATN1, STRN4, SH3GL1, RAI1, ZNF628, DAGLA, ZNF865, SCAF1, PKD1P6, SCARF2, PKN1,
AGAP3, TMEM184B, PPP6R1, ZER1, MAP7D1, BCAR1, MTSS2, ERF, PTPN23, TBC1D10B, FBXW4, CRTC2, WIZ, NCOR2, MGRN1, UBXN6, FLYWCH1, PIM3, SLC39A13, AXIN1, REPIN1, TMEM129, PCIF1, ZNF687, ZBTB47,
SUN2, RIPOR1, GIT1, ZDHHC1, SKI, VWA1, CTBP1, FIZ1, NUMBL, CLCN7, MAP1S, PLEKHH3, PLXNB2, GPC1, WDR24, PIGQ, CENPB, RP11-1212A22.1, TRAF7, REXO1, KLC2, PHF1, FBXL14, GNA11, NFIC,
CSNK1D, PKD1, DGCR2, RFX1, CASKIN2, TFEB, CUEDC1, ZSWIM9, CNOT12, KIFC3, PRR12, PLPPR2, CDIPT, CORO7, CHPF2, DVL1, XAB2, SLC66A2, ZNF316, MAP3K11, DUSP8, INPP5E, PGAP6, ZNF205, PHC2,
ZNF777, NIBAN2, ARL8A, TRIM8, RAB11FIP3, ABHD8, DMWD, SLC2A4RG, FBXW5, LMF2, DVL3, FZR1, ATG9A, JUND, MARK4, MVP, MIDN, ARHGDIA, MNT, RAB11FIP5, PIP5K1C, PKD1P1, PPP1R12C, FAM234A, WDR81,
LEMD2, NELFB, RP11-958N24.1, AP2A1, AP3D1, SPHK1, BICRA, ARHGEF10L, SYVN1, IL17RC, ZNF574, R3HDM4, AP5B1, NBL1, NR1H2, ZSWIM4, TICAM1, HIC1, RAVER1, OSBPL5, PER1, MGAT1, CLPTM1, TBC1D9B, RAB40C,
PML, SNAPC4, KLHL26, SLC35C1, DLGAP4, SGSH, ZNF579, CHERP, ZBTB7B, FOXP4, RNPEPL1, HGS, COL6A1, SBNO2, LZTS2, USP20, TRMT61A, KLF16, KRABD3, IRS2, E4F1, SETD1B, C1QTNF5, KIAA2013, NUMA1,
LOXL1, AC138969.4, TAOK2, MAU2, DAPK3, PPAN-P2RY11, GSK3A, COL6A2, RALGDS, GTF2IRD1, ABCA2, FRS3, FBLN2, IGSF8, AEBP1, ELL, MED25, TRIM47, TMEM222, TSC2, MARK2, ZNF503, ZNF282, ATP13A2, ACAP3,
CPTP, MED15, CAPN10, TBX2, GTPBP1, CSNK1E, CYB5R3, ARHGEF17, SPNS1, PACS2, RHBDF1, CAPN15, SHB, FHIP1B, SFRP4, DGKQ, ZNF768, CEP170B, PTPRU, POLRMT, ULK1, HSF1, RAB11B, PODN, NPIPA1,
MAN2B2, CFAP410, LRRC14, SIX5, SART1, RHOT2, SORBS3, MBD3, RP11-274B21.4, ATP6V0C, MXRA8, TFE3, PHRF1, DGKZ, PHLDA3, RUSF1, RNF126, SF3A2, JMJD8, CDC42BPG, PLEKHM1, MED26, SLC38A10, LTBP3, ABL1,
ZYX, INTS1, CSNK1G2, GMEB2, CIZ1, RNF40, BCL3, ANAPC2, KMT2B, RELA, POR, BCL9L, COL16A1, NELFA, COL8A2, PWWP2B, CCDC9, FHIP2B, EVI5L, ARHGAP33, SCRIB, SDF4, TBL3, PITPNM1, ZGPAT,
PPP1R37, TLE5, TTC7A, SLC75A1, VPS51, CRAMP1, RNF31, FKBP8, EME2, CNPPD1, PACS1, TLNRD1, ARHGEF40, CARD10, RAB43, DENND2B, ZNF335, LDB1, EPN1, SLC4A2, CTDSP1, OGFR, FAM20C, BRD1, VPS37B

Transcription factor: GLIS2 (GLIS family zinc finger 2)
